Organism: Mus musculus
Source: miEAA, miRTarBase mature

microRNAs (4):
- mmu-miR-124-3p
- mmu-miR-26a-5p
- mmu-miR-297a-5p
- mmu-miR-425-5p

microRNA set: Nudt19
